Gene set: L428
Species: Homo sapiens
Database: Harmonizome dataset CCLE Cell Line Gene Expression Profiles
Set type: cell line
Association: gene-cell line associations by differential expression of gene across cell lines
Measurement: gene expression by microarray

High expression (651):
CYP4Z1, KCNH7, DNAH7, ZBTB24, HAAO, MCM10, SMG6, BCKDHB, HERC3, COL22A1, AQP2, SH2D1B, THEMIS, CEP83, RACGAP1, RNF125, SLC41A1, C9orf40, TSPAN33, LINC01554, ODF2, CYP19A1, VCPIP1, PRPF40A, PHKA1,
LRPPRC, UBE3A, TMEM14A, RPP30, RALB, GCA, ARL6IP6, EPB41L2, RIPK1, ANO10, PASK, CWF19L1, CFI, VASH2, ARPC2, TUBA3C, DNAJC14, FGGY, NIPA1, FNBP1, MAT2B, DOCK10, ABCB10, EPHB1, HIPK1,
DNAJC5B, NDST4, MYH8, EDDM3A, IL5, FLJ25758, AP4E1, GLOD4, FSCN1, SMARCA2, HIBCH, SNX4, GFM1, CEP55, HDGFL3, DZIP3, CDH8, ZNF541, ORC2, RBM28, C18orf54, PIK3CG, POT1, SNX11, TRIM55,
MTFR2, COX14, TGFBRAP1, SHMT1, CCDC136, HUS1B, C4orf54, CFAP57, ATP1A4, USP2, TRAV26-2, D21S2088E, STX11, PRIM1, MYO3B, EDDM3B, CCL1, DNAI3, CCR4, BCL2L10, CCL17, SLC25A21, LOC100505474, PAPOLG, HELB,
CLEC16A, WWOX, FBRS, DOCK2, MTCP1, SLC9A7, STAT4, TNFAIP3, FAM13A-AS1, SLC25A32, FOXN3, KSR2, MCOLN2, ACTR3, ENTREP1, SAMM50, TNPO3, ADIPOQ, IL18R1, MAPKBP1, MYBPC2, ETNK1, ENO3, BCLAF1, STAMBPL1,
MIR497HG, ASCL3, ICMT-DT, TRDC, SPATA16, ADORA3, WDR48, TIMM22, TBK1, PRKCA, LOC100507330, KPNB1, BECN1, HSD3B7, FHAD1, LOC100499194, OR5AK4P, IRF5, ANKRD44, ST8SIA4, STK17B, DHX38, TRAF1, DYNC2LI1, IGSF3,
DDX18, IL3RA, ADGRE1, SIGLECL1, PPM1L, FAM9C, CASQ1, BAG2, STX2, TPMT, CTNS, ARHGEF3, LRRN3, C1QBP, EOMES, SENP1, BUB1, CAMK4, TTC39A, TRDV3, AGPS, RNF11, ZNF747, ATG3, EMB,
MARCHF7, FRMPD3, PRDX3, SNX7, PLA2G12B, CHAC2, ZNF365, RAB30, NCK2, TCTN3, FAXC, UTP4, PRR14, PAX9, IL13, FRG2C, IL5RA, C6orf58, HCG4B, ALG10, SLCO3A1, IGHE, RECQL, PPP2CA, SLC26A9,
CERS5, AEBP2, PDK3, CD86, EED, MED23, SLC13A4, ERI1, SH3KBP1, UPRT, SUMO4, NKAPP1, STAT3, WDR76, MAGI1, PHF14, TMEM185B, AVPR1A, TRAPPC2, LYRM2, TRIP12, LY75, LOC731424, EXO1, DENND4A,
MTCL3, CHRNA6, PIK3C2G, MAGEB1, CMSS1, ADPRH, HOMER2, CX3CL1, DMC1, DRC9, AZIN1, SNRNP27, PEX2, GOT2, TRAJ41, RAB8A, GRK6, CCL5, IL21R, BCOR, ILRUN, GPR63, BATF, ISX, IL4I1,
MIIP, LINC00158, CHMP2B, ELMO1, CBLN3, ASZ1, RAB21, NSMCE3, MTX2, UFL1, CGAS, PFN1, SLC2A6, TBR1, ARL5A, FSIP1, TNFRSF8, BATF3, DDX19A, LRRFIP1, GIMAP8, COL9A2, LIN7C, NUDCD2, NIM1K,
REPS2, EML4, CSF2, DR1, SMARCD1, DBI, HOXC5, RNF19B, HEBP2, TRIM35, MSC, ACLY, TADA2A, GINS2, TEX29, CCR7, OXER1, LINC00184, ACTB, ATP6AP1L, TAF2, CRLF3, TMEM209, CPOX, CDC20B,
FANK1, GNG5, RINT1, PRIM2, SMPD3, CYP1B1-AS1, IL1R2, ATXN7L1, ST7-AS2, MAP3K5, DCLRE1B, COQ3, KIF2A, GPR55, ABRACL, ZNF267, PREPL, MFHAS1, ENPP3, CAB39, CNKSR2, RBMXL1, MAML2, RAB6B, NUP62,
INIP, TRIM48, CMTM6, PPIL3, CD200R1, HLA-DPA1, AICDA, TNIP3, DAPP1, LOC100507277, STAT6, TTC33, GPS2, ATF2, SAMSN1, ABCD2, IFNG, PTGES3, KRTAP4-3, CD83, SIKE1, QTMAN, CYB5B, TSPYL5, CLDND1,
SARNP, ANKRD33B, VRK2, C20orf204, MTM1, SLC37A3, CLNK, RRN3P2, ZNF654, TRIM33, SOCS1, ST7, NABP2, FOXN2, MOB1A, U2AF1L4, TMOD1, ZNF689, GTF2E1, MELK, PPP3CC, NRAS, BRIP1, SLC60A2, NRM,
SEL1L, EOLA2, UBR5, KRAS, STK4, RUNX2, LOC100130111, TTLL6, ZPBP2, MSH2, ANKRD13C, MSH6, CLSPN, PPP3R1, ORMDL1, HROB, AMPH, NUP210P1, MGC45800, C2CD5, NUP54, PPP6C, MARVELD2, PEX3, MCM3,
CDC27, RNF213, EIF2B1, CYRIB, PSMD7, RAP2C, ACTR2, CEND1, TRAV30, DPYSL2, SET, TRAV25, ILKAP, LINC00320, SENP6, CANX, LTA, ARHGEF39, RMDN1, EML3, C4orf46, TAAR3P, WDR7, LSP1, PDE6B,
CYBC1, RXYLT1, GPR183, GNA12, TVP23A, CCND2, ACHE, STAT5A, LYSMD2, PRKRA, DEFB127, MTMR9, PTGER4, GPR132, ATP5F1B, ASB16-AS1, EIF1AX, HAUS5, DLD, TGM5, DONSON, ATIC, ACSL6, DDHD1, FER1L6-AS1,
LOC648987, CDC50A, ACD, CHMP7, MIR155HG, DENND2C, TRPM7, TXNL4B, ZC3H7A, JAK2, EBI3, NCOA2, YY2, CXCR3, CYB5R2, TNFSF14, CST13P, TEDDM1, ALYREF, EXOSC6, SLIRP-OT1, SERPINB10, SERPINB9, DCTN2, APOBEC3B,
TRMT2B, SLC4A7, CDC14C, GLDC, XPO1, SCGB1C1, CCNG1, LINC01465, HLA-DQB2, RAD51D, PRAC1, RBBP7, OR2L2, RGS1, BCL6B, PMAIP1, GBP5, TNFRSF11A, SRCAP, MADCAM1, BORCS6, PRG3, LRRC32, EEF2K, SMARCC2,
GDF11, RORB, PIWIL2, CYTH1, XIRP1, REL, CYLD, ITPR1, CDK2, AGPAT3, PARG, PCP4, MAP3K20-AS1, PHACTR3, RNGTT, FAS, EEIG2, CNGB3, C22orf46P, LARP4, PRAC2, XRCC5, NEK1, APTX, PABPC3,
PTPRT, GTF3C3, TRIM69, CD58, TTPAL, PHF6, PCNT, SLC26A4, ZNF142, SRPK1, DUT, EZH2, ARID5A, CDT1, LIMA1, ATP8A1, NNT, SHPK, IKZF1, C17orf58, UBE2A, UBE2Z, BAZ2A, MRPS9, HNRNPAB,
TSLIG3B, STRIP1, ZNF37BP, RAB39B, TEX2, IFIH1, ZFX, PPP4R3B, HMHB1, AHSG, MAGEB4, ZNF286A, CD164, CDC42SE2, NCAPD3, SFXN1, FDXR, MAS1L, GLE1, CHUK, MAGEB2, PRKAA1, TXLNG, DIS3L, TOP3A,
ISM1, CDK12, CLASP1, PHIP, GPR15, ANO3, BORCS5, ALG13, PPM1B, TRPM6, LAP3, ST3GAL1, MRPL19, ISOC1, TMX1, NOS3, CCDC57, CD244, ARHGAP26, REPS1, NEIL3, H2BC13, NUP205, FIGNL1, TGM4,
AGAP2, PANK3, BMPR1B, GRB2, FGF20, DDX55, RGS9, TIMELESS, C2orf69, PTPRR, HLA-DQB1, IL2RB, NFIL3, ARF3, LOC100129104, GEMIN8, RTCA, HELLS, TRAPPC1, LTV1, UBE2G1, LOC100505870, PHC3, MTHFD1, LOC339803,
BHLHE40, LETM2, LINC00112, RAD51B, VPS33A, AGFG1, DAZL, TMEM71, CAMKMT, G3BP1, ADAM22, EPS15, SLC2A13, ATF1, NSL1, PARP10, MAL, SH2D1A, CD80, CDC42, WDR44, RASGRP1, SFT2D1, GPRIN3, VDR,
NOP14-AS1

Low expression (185):
ZNF16, GNPNAT1, ZNF823, APPL2, AP3M2, URGCP, USP40, TMEM167A, MAFF, PAFAH1B2, ATP6V1G1, ZNF302, ZNF226, KMT5B, PHC2, CFAP43, PPA2, AK1, MARCKSL1, OSER1, ZMYND8, HMCES, SLC20A2, QDPR, ZNF44,
FMR1, BID, PELI3, LRRC4B, FEZ2, ABL1, ZNF485, ZNF283, SEC62, UTP14C, KLHL21, POGLUT3, ZNF222, BAZ2B, USPL1, ZNF441, GCHFR, LTBP3, ACVR1B, SLC35F1, MRPL33, CORO1C, MID1IP1, SH3YL1, SLC25A15,
CDCA7L, ZNF551, STBD1, CCDC169, FBLN7, BRCC3, PIBF1, ZNF136, GTF2IRD1, ARMCX5-GPRASP2, ZMIZ1, ZNF83, TBC1D9, MUC12, MTIF3, PPOX, GOLGA4, ATPAF1, SPNS3, ZNF697, ATXN2, BBS1, TMEM231, TUFT1, ZNF133,
FYTTD1, PRDX1, IMPACT, GLMP, TRAF3IP2, TICAM1, PHPT1, DNAJA3, RAB3D, NPHP4, PSAP, PGAP3, ZNF875, TMED1, SEPTIN9, LOC100129550, CIMAP3, ALG5, CORO1B, EPAS1, GCG, NPTX1, ZNF571, SBF2, KBTBD2,
DET1, MRPL41, IQSEC1, AGAP1, TRIM44, SLC49A4, FTH1, GPR180, ZNF280D, AOPEP, NXF5, CDKN1A, WDR45, AGTRAP, MICU2, TEAD4, ZNF320, PHF20, PTS, KPNA1, LINC00323, CFAP119, ARMCX5, AP2S1, RAVER2,
SPPL3, FARP1, UBC, RHOT1, CDC16, MAN1B1, MLEC, BAIAP2L1, LACTB2, HPCAL1, LZTFL1, GOLGB1, LUZP1, SNN, GLTPD2, INPP5A, TAX1BP1, SMPDL3A, IFT140, KDSR, SLC44A1, ARHGAP19-SLIT1, LGALS8, SHC1, SMAD3,
ACSS2, GIN1, COMMD7, GPD2, SIDT2, KDM5B, VEGFB, SUCO, ZNF440, RAB32, ABCB6, ZNF468, ESD, CERK, TMEM53, TSPO, CCNG2, DYNLRB1, HSPBAP1, REXO2, ERF, TNFRSF1A, SLC30A4, ARHGEF10, MNS1,
SLC39A13, NR1D2, ANKRD11, CLN5, VANGL1, RGL2, ATP9A, KIAA0232, TCAM1P, ITM2B
